Prdm16 (PR domain containing 16) (part 2 of 2)
Mus musculus, TFLink, small- and large-scale evidence

Targets, continued:
Sod3, Napb, Zfp605, Agk, Nol7, Mtif2, Etfb, Tmem129, Ptpn23, Klhl9, Snap23, Prkacb, Zbtb12, Ttyh1, Ifih1, Anapc7, Btg1, Kcnd2, H2ac25, Mtmr2, Rxrg, Cadm4, Pcyt1a, Hopx, Gpr137c,
Fbxw11, Mideas, St7l, Atf1, Pla2g2e, Ifit2, Plxnb1, B4galt1, Thg1l, Gm42791, Slc25a34, Rap1b, Syncrip, Brf1, Lpcat4, Pcdh18, Cox5b, Hspa4l, Srp14, Phactr4, Rad51b, Uggt2, Efnb2, Kdg4, Mtx1,
Slc38a2, Arf4, Ttc9, Nle1, Prex2, Plaat3, Fndc4, Ppp1r11, Itih5, Plekha1, Pramel12, Ascc1, Fam13a, Tent4a, Ube2n, Ksr1, Auh, Rad9b, Il23a, Fkbp5, Gm42688, Adam17, Rab13, Tarbp2, Plekhg3,
Prkdc, Mme, Sp2, Cox5a, Ccdc88a, Ssbp1, Pkm, Nudt19, Mical2, Snrnp70, Dcaf12, Zpr1, Elmod2, Fubp3, Ccdc191, Lca5, Mthfd1, Ifitm2, Fitm2, Timm13, Rmnd5b, Nedd4l, Slc31a1, Snd1, Rwdd3,
Btg2, Ep400, Gtpbp2, Pcdh17, Decr2, Itgb1, Pon3, Tst, Gm7008, Slc27a2, Ints14, Ppp1r8, Prkag3, Sfxn2, Uba5, Sspo, Lyrm7, Prrc1, Cspp1, Cldn34c1, Cep89, Kdm5a, Pmp22, Foxf2, Pik3r2,
Isca2, Nfic, Vldlr, Sh2b1, Or12j5, Ap3m1, Fxr1, Ogfrl1, Dnaja3, Adgb, Crip2, Pcbp1, Elavl1, Nrg4, Arhgdig, Scyl2, Tlnrd1, Mt2, Wipf3, Nppc, Thrap3, Pex26, Exoc5, Cysrt1, Ccdc3,
Ostm1, Ism1, Dhx58, Pcnx3, Plin2, Ywhaq, Glud1, Cdk9, Zic4, Mrpl27, Fbxo33, Ctnna1, Zfp365, Chst15, Zfp687, Rbm27, Men1, Pex19, Mt1, Rnf215, Prpf38b, Nipal3, Tpgs2, Slc25a28, Rbm45,
Tle4, Ece1, St7, Tpp2, Nde1, Lsm8, Fgd3, Srp19, Dnajc11, Tmem184a, Prkcd, Zbtb11, Sort1, Nup88, Mapt, Rbm17, F3, Tbl1xr1, Scoc, Scnn1g, Izumo1, Ldb2, Fuz, Tmem203, Stoml1,
Abat, Fam241a, Ccl25, Cry1, Tuba8, Zfp639, Maob, Fank1, Vps33a, Pde8a, Kif19a, Rhobtb1, Rnf6, Gm8113, Anxa5, Gpr88, Elof1, Ankrd2, Nrg2, Rnf14, Rfesd, Mypop, Kcnf1, Tph2, Dusp4,
Pcsk4, Tbcd, Amigo1, Rreb1, Snrpa1, Osgin1, Ccni, Neurod6, Tubb2b, Notch4, Mfap4, Acot11, Phf12, Fuca1, Zfp36, Dcaf8, Derl1, Gsto2, Ddx56, Fam110b, Desi2, Pfn4, Poc5, Tm9sf2, Acin1,
Rbfox2, Syt1, Crebl2, Txndc11, Aacs, Susd4, Ddx20, Cdc7, Pnpo, Hfe, Clic4, Nek1, Tbc1d10b, Mdh1, Ddx39a, Eif2ak3, Toe1, Psmc4, Abcd3, Col8a2, Lnx2, Wdr7, Gm28557, Cip2a, Cmtr1,
Depdc5, Glo1, Myo5b, Hnrnpul1, B3glct, Mtnd3, Prr14l, Ccdc59, Adipor2, Trim25, Zfp420, Ptch1, Srsf6, Tmem131l, Cfap184, Fam3c, Akirin2, Ctdsp1, Pacs1, Atxn7l1, Tomm6, Lix1l, Neu1, Gbe1, Commd6,
Tnfaip6, Pcf11, Ndufb10, Serhl, Lmod1, Atp6v0b, Tle1, Max, Pbx1, Pacrg, Dhrs3, Mfn1, Mrpl12, Angptl1, Mapkbp1, Snx21, Ank3, Snai2, Arl5a, Mycl, Rbpms, Gjc2, Katnip, Hmgxb4, Cep120,
Gss, Wrap53, Ube2s, Rfx1, Nhsl2, Emx2, Nod2, Mthfr, Clta, Aspa, Gulp1, Ogn, Rnf182, Tmem222, Orm1, Tomm40, Gclm, Plekhh3, Slc49a3, Hypk, Ngdn, Cth, Pex10, Coil, Ermp1,
Npepl1, Marchf10, Tcaim, Bcat2, Xiap, Dlgap2, Tfpt, Mttp, Srd5a3, Clcn3, Lin52, Rpl10a, Tdrd7, Sdccag8, Ptpn3, Cav1, Hnrnpdl, Ahdc1, Afg1l, Glce, Fas, Siah1a, Fbxo11, Tmem126a, Rorc,
Coa5, Sipa1l1, Evi5l, Top6bl, Nabp1, Phc2, Hp, S100b, Tnfrsf1a, Gng2, Zfp236, Odr4, Atp5pf, Nrxn1, Ppp1r12b, Rrp1, Klhdc7a, Rragc, Atp5f1d, Laptm4a, Phf21a, Retreg3, Ank, Mpzl2, B4galnt1,
Tmem141, Ptcd1, Siae, Micos13, Mtus2, Rps3a1, Nrbf2, Ccdc18, Sparcl1, Tgif1, Smad6, Gpr63, Foxn3, Swt1, Rnf20, Mrpl23, Ccdc22, Sfxn5, Polr3k, Six5, U2surp, Prr14, Iqsec1, Zmat5, Gtf3c5,
Lrrc4c, Rtf2, Hcrtr1, Necap1, Ap2a2, Lurap1l, Csnk2a2, Aebp2, Ccnjl, Slc61a1, Smagp, Sucla2, Mthfd1l, Acaa2, Adora1, Ddx46, Tll1, Tob2, Fbxl4, Ccdc177, Mtmr10, Fbxo42, Lnpk, Fign, Spsb4,
Trp53i13, Cfap263, Fam98a, Ipo8, Adamts3, Arl8b, Mri1, Klhl13, Pradc1, Cramp1, Aldh3b3, Rbbp6, Ankrd12, Tmem229b, Patz1, Rnf135, Gbp4, Zranb2, Nfs1, Wnt6, Tcirg1, Zfp532, Hint2, Iars1, Txnrd1,
Tmem270, Wnt9b, Ttc19, Mapk9, Nob1, Sqle, Znrf1, Fabp4, Bmf, Zfp385b, Nt5c, Ptprd, Calm1, Mettl18, Slc2a12, Cldn12, Adcy3, Hk2, Mccc2, Vdac3, Vta1, Bcor, Epha5, Meis2, Usp27x,
Zfp516, Spg7, Sec31a, Zyx, Polk, Rgl1, Nae1, Psenen, Luc7l2, Pphln1, Zc3h12a, Prdx6, Scyl1, Fcf1, Spata6l, Il1r1, Lcn2, Raly, Gls, Slc9a1, Egln2, Mief1, Zfp82, Nnmt, Mturn,
Septin12, Mtss1, Mknk1, E2f5, Bmpr1b, Tsga10, Kmt5b, Zfp322a, Atp6v0e, Zfp11, Cd99l2, Adarb1, Trim6, Tut4, Calm3, Rnaseh2a, Rnf139, Tars1, Pomt1, Igsf6, Zmym5, Apbb2, Vnn3, Stard13, Fam111a,
Blnk, Pnma8b, Icmt, Anapc16, Cblb, Zfp811, Pgm3, Fam219a, Cdh24, Fbxw7, Grk3, Cyrib, Dclre1b, Khdrbs3, Isoc2a, Ppp1r15b, Cep95, Kirrel3, Tmem170, Tnnt1, Neu3, Gramd1a, Fech, Arhgap40, Iqcc,
Mbp, Psmd2, Ppp5c, Mdp1, Lig4, Hmg20a, Rab12, Stk24, Bptf, Gpat3, Gria3, Snrnp200, Tmem201, B3gnt8, Ctdp1, S1pr1, Mfsd11, Gp1bb, Myo18a, Tesmin, M6pr, Aldh18a1, Proser2, Gm9922, Irak4,
Elovl5, Ube2w, Klf9, Mau2, Vps18, Rab11fip2, Epo, Armc1, Cdh2, Bcl9, Tcf12, Taf3, Camta1, Nme1, Cerkl, C2cd2, Ndufs1, Pcsk2, Gm10717, Vwa3a, Rhoq, Abhd17b, Limk2, Abtb3, Zfp180,
Tnc, Slc7a5, Pmpcb, Bax, Dym, Tmem147, Carmil1, Sfpq, Paf1, Klhl11, Pjvk, Gstt2, Nrdc, Snx10, Fam135a, Kctd21, G3bp1, Iffo1, Pigt, Upf3a, Abhd16a, Med27, Slc22a15, Mtcl3, Rps27a,
Myh7b, Golim4, Cntnap3, Stk25, Smim29, Gpd1, Dll1, Fntb, Slc25a21, Ripor2, Xrcc3, Cbx5, Mrpl51, Insig1, Hinfp, Pms2, Zbtb14, Stxbp4, Xrn1, Plin1, Zc3h4, Ap3m2, Trub2, Fah, Atoh8,
Sufu, Aldh1l2, Ndufb2, Api5, Spg11, Ifi27, Spast, Cox7a2, Nudt3, Crtac1, Arhgef9, Cox11, Iqgap2, Nt5c3, Nt5m, Grb14, Mrgbp, Mtmr14, Vars2, Gm42674, Supt4a, Prkra, Pomk, Asph, Csnk2b,
Hmox2, Ubac1, Ttc39d, Ppm1b, Sh2d3c, Hscb, Rab2b, Trip4, Tlcd2, Alkbh7, Commd1, Agpat5, Nubpl, Snai1, Etv5, Lrrc20, Slc44a1, Wasl, 4933424G06Rik, C1ql4, Grn, Il11ra1, Fchsd2, Usp2, Mob4,
Npnt, Dab2ip, Gpr19, Rnf152, Reep3, Nek4, Tulp4, Pold4, Pou3f2, Tmed2, Eml6, Afdn, Nsa2, Sardh, Igsf11, Slc25a15, Adra1d, Nt5dc2, Fam131b, Pdcd7, Ipo7, Bmp7, Fbf1, Pgam5, Sumf1,
Crocc, Cebpa, Ush1g, Il17rb, Add3, Ap3b1, Chd2, Tgds, Nuak2, Fastkd1, Gm11060, Rnf31, Tsg101, Hand1, Bet1l, Fkbp1a, Sat2, Lgmn, Ddah2, Irx2, Hectd1, Il15, Pank3, Smad3, Shank1,
Tdrd9, Bmp1, Snx14, Pex1, Fgfr2, Chst2, Usp33, Emc9, Esyt1, Tmem220, Nek3, Zfp457, Acss3, Cmc1, Rcan3, Slc25a35, Dimt1, Leng9, Nes, Mdm4, Gjb3, Smtnl2, Sh3gl3, Ido2, Akap1,
Bckdha, Pam, Ing3, Txlng, Gm826, Trmu, Dapk3, Mapre2, Pdlim1, Cdpf1, AI854703, Tspan33, Hgsnat, 1700069L16Rik, Pigu, Katnbl1, Tsen54, Lurap1, Zkscan6, Raph1, Pm20d2, Fam124a, Ccdc50, Gdf11, Ppa2,
Fmo2, 2810408A11Rik, Nyap1, Pabpc1, Ncor2, Tcta, Map4, Slc35b1, Thoc1, Ubc, Kcnq2, Cisd2, Mcph1, Zbtb10, Gorasp2, Napa, Llph, Misp3, Slc20a1, Jdp2, Hectd3, Erp44, Rpl5, Alg8, Kat6a,
Tnfaip1, Atg14, Mapk8ip3, Vps4a, Ankhd1, Mrpl55, Stn1, Usp32, Zfhx4, Brd4, Cer1, Celf3, Ing4, Adtrp, Secisbp2l, Gm11042, Dgkq, Gm5627, Spata24, Dock8, Atp6v1d, Gm20517, Dip2c, Pxn, Pelo,
Emsy, Mettl24, Arel1, Ppp1r3e, Fktn, Asb15, Lyrm9, Lysmd1, Trafd1, Neil1, Atxn3, Col22a1, Pla2g7, Fgd4, Ninj1, Vps53, Ttk, Uqcc4, Igf2bp3, Atosa, BC029722, Chek2, Dctn4, Tusc3, Rplp0,
Reep5, Incenp, Tti2, Klf13, Tet2, Trim46, Phf14, Wwtr1, Bbs4, Pdha1, Dpysl3, Ddr1, H2az1, Ints3, Dph1, Esyt3, Suz12, Zfp367, Klhl5, Cnppd1, Ccna2, Kcnn2, Hal, Prkar1a, Tmem151b,
Pcolce2, Igf2, Pacsin2, Tmx1, Rnf181, Syne3, Mrpl34, Gadd45g, Ciapin1, Pot1b, Dok5, Kpna1, Ift140, Stim1, Rtn1, Romo1, Nkapd1, Wasf1, Actr2, Gfus, Islr2, Map2k6, Amfr, Dcun1d2, Pag1,
Cldn22, Cdk19, Tbxas1, H2ac15, Dnm3, Dglucy, Timm8b, Trp53, Agpat2, Atxn1, Gemin7, Zfp746, Rfx4, Coro7, Nol4, Chmp6, Pigh, Nup54, Osbpl9, Kifap3, Lmo4, Orm3, Rnf26, Zfp784, Arpc2,
Esco1, Pdf, Rsf1, Tut1, C730034F03Rik, Gprc5c, Ttc33, Dhx35, Zcchc8, Smad7, Anapc5, Mast2, Vhl, Ccnf, Wdr41, Aldh9a1, Psmc1, Nudt1, Col1a1, Npc1, H4c1, Nufip2, Tbx4, Wnt11, Borcs8,
Copg2, Plscr2, Dcp1a, Faap24, Vcam1, Fem1b, Naa30, Zfp652, Chd8, St8sia1, Tenm2, Dars1, Zfp825, Ifrd2, Mlf2, Slc7a11, Hs3st1, Pes1, Ulk2, Pon2, Vps26c, Flywch1, Hyal3, Pck1, Ptpra,
Ergic1, Erc1, Epc2, Man2b2, Ubr2, Phldb1, Alkbh5, Tecpr1, Rin2, Il20rb, Utp11, Fmn2, Dock10, Acot8, Rnf7, Col16a1, Ralgps2, Etfdh, Noct, Arid4a, Hoxa9, Sfi1, Rfc4, Tmod2, Slco4a1,
Scrib, P4htm, Lep, Psmc6, Cyp4b1, H2bc14, Togaram1, Htra2, Nrp1, Med14, Ndor1, Tmem44, Man2c1, Myh10, Pigo, Tial1, Hspb2, Mmadhc, Srrm3, Thnsl1, Clip2, Cfap91, Zfp871, Agfg1, Fmnl3,
Snx17, Gli2, Mgat4c, Crem, Csf1, Rab3il1, Naxe, Tedc1, Mpc1, Armc7, Lrrc8a, Rpain, Ins2, Sh3kbp1, Gpt2, Ccdc159, Tdrp, Skic3, Timcc, Vkorc1, Tbc1d8, Tmed1, Rprm, Arfgef2, Zfp282,
Tmem86a, Gm11627, Acot5, Cacng8, Prrc2b, Dgat2, Oxnad1, Gab2, Nudt18, Cilk1, Kirrel1, Birc6, Pitpnc1, Fam171a2, Traf3, Fam120a, Osbpl8, Wee1, Dcun1d5, Mtnd5, Cuedc1, Get3, Rab37, Mad1l1, Depp1,
1810010H24Rik, Itsn1, Shroom3, Rcan2, Fbxo36, Megf6, Bloc1s3, Ube3c, Dnmt3b, Ap2s1, Med4, Skil, Pex13, Asl, St3gal4, 2610008E11Rik, Nfu1, Ahsa1, Sidt1, Cyb5a, Grk5, Nus1, Slc25a46, Mboat2, Ccdc171,
Dnaaf1, Qser1, Polr2j, Elovl4, Ypel1, Guf1, Cdh20, Ccny, Zcchc3, Rps10, Cox14, 4921504E06Rik, Dhfr, Creld2, Adamtsl1, Rbm5, Tbc1d20, Creld1, Psme3, Ring1, Actl6a, Ptms, Ccng2, Zfp318, Uspl1,
Fahd2a, Aldoa, Pla2g2c, Epha4, Rpf2, Slc60a2a, Ythdc1, Sema3a, Vwf, Cmc2, Mllt3, Slc1a3, Frs3, Egf, Fus, Per1, Tapbp, Rab5if, C1qtnf7, Dedd2, Tmie, Nifk, Ier3, Tstd2, Thap7,
Gm20521, 2010109A12Rik, Rcan1, Mrps26, Sf1, Lekr1, Slc16a2, Akap13, Pkn2, Mapk8, Arl13b, Borcs6, Rbbp4, Ranbp1, Cdk14, Masp1, Tbp, Cdh13, 4930404H24Rik, Atg9a, Carinh, Ldha, Arsa, Ankib1, Pi4ka,
Chadl, Katnal2, Cpd, Rnf112, Fgl2, Rnf126, Rgs11, Nek9, Slc7a6os, Rabgap1l, Myo10, Dctn6, Ugt1a8, Rrp7a, Fcgrt, Acat2, P2rx6, Tmem184c, Zeb2, Rerg, Got2, Trmt61a, Epm2aip1, Rras, Zdhhc17,
Pdp2, Chil6, Ydjc, Yod1, Cog2, Ssr1, Tmem161a, Zfhx2, Zbtb42, Rhoa, Rcor3, Lrrc8c, Zfyve26, Numb, Akt2, Prdm4, Hectd2, Hes6, Pcsk7, Slc1a1, Mlh3, Tspyl1, Cul5, Tmx4, Dtx3,
Pbld2, Ptprk, Lzts1, Myl6, D16Ertd472e, Tmem266, Kbtbd8, Magi2, Rdh13, Cenpo, Mia2, Myo5c, Txnrd2, Uxt, Phf1, Wdfy3, Duxf3, Ccdc90b, Tbc1d31, Rora, Sidt2, Rabac1, Alcam, Fut9, Psmc3,
L2hgdh, Tbc1d2, Ppdpf, Prkar1b, Rfx2, Lhx2, Klc1, Prickle1, Cfap61, Irs3, Gm9881, Cpped1, Kif20b, Mmp15, Amotl1, Rpl27a, Adpgk, Rev3l, Ddx42, Abcd2, Vangl2, Rc3h1, Slx1b, Zc3h6, Tpm1,
Arrb1, Slc15a2, Mrpl36, Lrrc52, Prmt3, Irf2bp1, Tulp3, Rxra, Thyn1, Dlgap4, Zfp664, Gys1, Osbpl11, Ptma, Cenpn, Asb6, Numbl, Pcnx4, Kifc1, Sertad4, Trabd2b, Eeig2, Ran, Ppp1cb, Dcbld2,
Nyap2, Txndc5, Srcin1, Pkp4, Galk2, Pitpna, Sox5, Tmcc3, Klhl24, Mims2, Zfp292, Trps1, Scn3b, Pgm2l1, Zc2hc1a, Vapa, Hirip3, St13, Frmd5, Myc, Glrx, Nomo1, Qng1, Hipk1, Abce1,
Celf5, Cenps, Arpc5, Hexa, Stimate, Tsr1, Nucb2, Ttbk2, Tmed5, Erc2, Nceh1, Cyren, Gtf3c2, Nrf1, Fam229b, Ypel3, Lzic, Gm10719, Prmt7, Blmh, Dipk1a, Gm5113, Sh3glb1, Tmem267, Sos1,
Cfap251, Apc2, Espn, Gm21738, Ssbp4, Rad51d, Gan, Lonrf1, Gm28047, Slc6a6, Nr1i2, Ap1ar, Rab3gap1, Smyd3, Vps29, Atf3, Tufm, Id4, Acot7, Ccdc38, Shox2, Zfp703, G2e3, Phyhd1, Pea15a,
Aldh1a7, Hdac10, Mgat4b, Ubn1, Mlh1, Anks3, Ggta1, Mycn, Elavl2, Uqcc6, Usp34, Egr1, Rab40c, Odf2, Entpd1, Prc1, Capza2, Wdr11, Ppp2r2d, Dhx33, Xkr4, Pik3ip1, Kcnab3, Hdhd2, Fndc7,
Pprc1, Dcun1d4, Lfng, Zfp60, Ctnna2, Zfp213, Sfswap, Ptpa, Htra1, Rnf25, Cyp24a1, Fhod3, Adcy9, Atp5po, Specc1, Glis3, Il17rc, Agfg2, Slc25a12, Odad3, Fv1, Pigk, Gm29394, Myo1c, D430041D05Rik,
Nfyc, Cox5b-ps, Ddx1, Fdxacb1, Mroh5, Large1, Cyp2e1, Eif2b3, Paip2b, Brd3, Sema5a, Ntaq1, Urb2, Cycs, Scn8a, Oplah, Rhbdd2, BC034090, Stx16, Zfp384, Ccl2, Slc22a23, Egln1, Tmem170b, Ddx3x,
Katnal1, Orm2, Map1b, Zbed4, Agmo, Lrba, Cyth1, Trim7, Rhof, Coxfa4, Zfp113, Dhx16, Deaf1, Fam53b, Strada, Setd5, Gm10837, Prr3, Tmem248, Acacb, Kat2b, Mcrip2, Fam216a, Vstm2a, Rfxap,
Gabra2, Dip2b, Gstm7, Kmt5c, Odad4, Adamts6, Smg5, Scd2, Rpl38, Spata45, Fam163a, Glrx5, Tmem167b, Ube2v2, Arl2, Wipf2, Ttll12, Frmd4a, Ikbkb, Ptrhd1, Dpp6, Ark2n, Rassf6, Trim17, Syn3,
Stx18, Marchf1, Hspa5, Cd47, Srgap1, Wars2, Sncaip, Ino80d, Ccdc9b, Rab11fip5, Amz1, Pogz, Tmtc2, Ticam1, Map4k5, Etf1, Trpc4ap, Thap2, Cbln1, Rmnd5a, Gbp5, Aktip, Tab1, Spink10, Pemt,
Arhgap44, Bag5, Gabrb3, Gmfg, Txnl4a, Agap3, Tmcc1, Gpatch1, Arpc5l, Tmem140, Srsf4, Retsat, Wsb1, Eif2s3x, Sec24b, Atp13a3, Tex14, Slc1a4, Lyst, Eif2s1, Rassf10, Atosb, Slc35a5, Dync2h1, Snhg16,
Pofut2, Snapin, Trib1, Spry1, Rffl, Cstb, Zmynd10, Fgd2, Adnp, Krt80, Kmt5a, Rcc2, Resf1, Efs, Chil3, Fhl1, Afg2a, Rictor, Ruvbl2, Cep63, Itga3, Lamp1, Lrrc24, Rab4a, Rbmxl1,
E030030I06Rik, Ppara, Grk4, Fmnl2, Nek2, Snx3, Cited2, Dux, Ccdc181, Timm21, Rfx3, Exosc3, Adam11, E130114P18Rik, Ptp4a3, Zbtb38, Cdh6, Nudt15, Cavin2, Luzp1, Ndufa7, Etv4, Dlec1, Prn, 9330159F19Rik,
Fancd2, Mesd, Ezh2, Isca1, Ccdc73, Vgll4, Ppp1r14c, Cbx4, Vat1l, Gpalpp1, L3hypdh, Tnip2, Tent4b, Efr3b, Mcf2l, Sfr1, Hs1bp3, Dnajc17, Sptlc2, Sesn1, Zbtb8os, Acat3, Arrdc3, Clp1, Tomm5,
Ankrd23, Rprd1b, Rhot1, Echdc3, Chac1, Ccnl1, Srrm4, Uck1, Psme2, Nxt1, Ttll13, Emp1, Kntc1, Nfatc4, Shb, Zswim6, B230307C23Rik, Pold2, Pcyox1l, Zfp37, Abhd3, Got1, Mark4, Thumpd3, Sephs2,
Fcho2, Ptp4a2, Rps20, Med11, Atn1, Atl3, Maoa, Ephb3, Fam227a, Fst, Mtcl2, Hoxc5, Mpc2, Rbbp8, P3h2, Gpd1l, Dgkb, Usp48, Gstm2, Cdkn1b, Usp13, Rpl15, Caskin2, Vcan, Pcdh9,
Nuf2, Psd3, Pgap4, Nedd8, Tyw3, Fkbp9, Ankrd46, Pms1, Egflam, Leng8, Ube2z, Tdp1, Dcst1, Bltp1, Lrrfip1, Dlgap1, Ormdl3, Prss36, Tcte2, Ptprm, Dus1l, Rbfox3, Myoz3, Chd4, Ankrd6,
Ripk4, Dnai1, Ttc7, Bloc1s1, R3hcc1, Angptl4, Galnt7, Med20, Parg, Tbce, Cnot11, Mtnd4, Tcf25, Slc13a3, Fzd4, Tyw5, Mid1, Id3, Cad, Kmt2b, Tatdn2, Ube3d, Nptn, Cox7a1, Ccn5,
Cyp1b1, Invs, Cdr2l, Tex264, Skap2, Timm44, Pih1d2, Pcgf1, Tmem167, Zfp369, Atxn1l, Kat14, Ap1g2, Prss27, Ncoa1, Fam171a1, Raet1e, Zfp513, BC024139, Csrnp2, Anxa8, Zfp692, Btc, Sdhb, Hibadh,
Csgalnact1, Chpt1, Por, Prkg1, Mcrs1, Flacc1, Tom1l1, Fbxl17, Hmbox1, Epb42, Tmem182, Ccsap, Llgl2, Ywhag, Cnst, Ap5m1, Fezf2, Anxa11, Gna13, Scnm1, Ttc8, Dennd4a, Rgs4, Mmd2, Nr6a1,
Tmem80, Pik3r1, Cep131, Bdh2, Zfp248, Kdm2b, Adrb3, Nadk2, Rap1a, Igfbp4, Hspa8, Klf10, Mmut, Pter, Noc3l, Ddias, Dbi, Lmbrd1, Gfm1, Vopp1, Lmnb1, Tyro3, Lmo7, Sh3tc1, Ubap1,
Adarb2, Adipoq, Unk, Lnpep, Dnajb12, Slc10a6, Armcx1, Smpd5, BC025920, Pip5k1a, Tbcel, Mtres1, Hapln3, Vcpip1, Nap1l3, Ccdc47, Pds5b, Zfyve1, Tinagl1, Gcnt2, Optc, Ap4e1, Slc5a6, Zbtb34, Ptgs1,
Abtb1, Ncbp1, Nudt4, Plod2, Klhl28, Synpo2, Zfp316, Wrn, Rbak, Lrrc41, Aftph, Nars2, Trarg1, Zfp398, Ppp6c, Cyp1a1, Gdpd1, Cluh, Perm1, Pcbp2, Pcdh8, Sptan1, Clk1, Adap2, Gm20696,
Ino80c, Top3b, Trim34a, Uqcc3, Bcl2l2, Rgmb, Nptx2, Hipk3, Mrps30, P2rx4, Fh1, Fbl, Eogt, Ndufs2, Morn5, Tle3, Bcs1l, 1700020L13Rik, Lrrc8d, Bysl, Il1rap, Psat1, Ptpro, Hivep1, Arl14ep,
Kat7, Hes3, Hmga1, Gnai2, Itih4, Zng1, Arhgap17, Cep97, Prickle2, Nubp1, Hnrnpd, Ccdc83, Ift46, Ddx18, Spaca6, Cct8, Jmjd1c, Vrk2, Acad8, Zfp438, Trappc5, Plpp3, Abhd15, Chchd6, Uqcr10,
Selenos, Timmdc1, Prkrip1, Dele1, Psen2, Radil, Phkg2, Wdr81, Slc48a1, Nhlrc2, Fzr1, Uap1, Bbof1, Prdm10, Mogat1, Cd1d1, Polr1f, Fuca2, Etfa, Trpv2, Adgre5, Arhgef16, Negr1, Prkca, Atg16l1,
Zfp790, Dipk1b, Phactr3, Utp20, Psma7, Mfap3l, Limch1, Cbll1, Irgq, Caprin1, Ubxn10, Noc2l, Fignl1, Zfp672, Gprasp3, Zfp956, Pus10, Mbnl2, Slc39a9, Zfp84, Gosr1, Cs, Ndufc1, Lgals1, Asxl2,
Ift25, Meaf6, Serinc4, Gpr153, Brpf3, Vangl1, Kalrn, Smim8, Slc25a25, Gpc6, Bap1, Itpr2, Tgfb3, Extl3, Nup155, Arid1a, Kdelr2, Fam204a, Rnaseh2b, Mpp4, Olfm5, Plcb4, Rnh1, Psmb3, Usp21,
Gm15737, Sorcs2, Exosc8, Dnpep, Plekhf2, Stag1, Gba2, Axin2, Xpo4, Cby1, St6galnac3, Nlk, Rgs20, Pde4dip, Slc26a7, Ndufaf5, Spcs2, Mapk14, Gm16253, Gm21974, Lrrc8b, Mindy2, Txndc16, Agpat3, Spty2d1,
Dzip3, Susd6, Septin9, Snx19, Cdc14b, Zfp46, Crtc1, Tacr1, Gins4, Hexd, Xxylt1, Ppia, Gspt1, Mapk1ip1, Sdhaf3, Fcor, Phf19, Ttc5, Kctd20, Cpsf1, Phrf1, Rps15, Fam163b, Gpsm3, Fkbp14,
Rpia, Usp9x, Zfp526, Itpa, Numa1, Bend7, Arih2, Inpp5e, Ints9, Calhm6, Cuta, Wdr95, Abca4, Rars1, Nsfl1c, Dnajb4, Diablo, Ptov1, Hist1h2ap, Zfp212, Armc6, Pigq, Ext1, Ncald, Ppp2r5b,
Mkx, Scaf4, Habp4, Amn1, Polr3f, Tmem260, Rabggta, Supv3l1, Igsf8, Pgk1, Atg101, Pmm1, Slc25a29, Gapdh, Metap2, Snupn, Reep4, Cdc20, Nudt17, Rab44, Dync1li2, Piezo1, Gas7, Utp3, Kcp,
Stk3, Tnfrsf21, Plch2, Anapc4, Ppfibp1, Irx6, Polr3h, Arhgap21, Cacng4, Prickle3, Eri3, Acbd4, Pclo, Cstf2t, Prkar2b, Rab31, Ctsc, Lrp1, Camk2b, Tmem219, Grin2d, Als2cl, Farp1, Cggbp1, Ppp1r12a,
Kcnq5, Clasp2, Atp6v1h, Slc16a14, Dpf3, Galnt17, Edem2, Ndufab1, Cfap97d1, Cryzl1, Mpped2, Hpdl, Taok1, Fut8, Tmem168, Rplp2, Eid2b, St6galnac6, Acyp1, Acaca, Fzd5, Vpreb1a, Gtpbp4, Ccng1, Anxa6,
Psmd3, Mad2l2, Ndufb7, Proser1, Usp53, Cyp27a1, Pxmp2, Npc2, Mib1, Cped1, Ubn2, H2bc9, Pus7, Hspa14, Stox1, Rab18, Mrps15, 5530401A14Rik, Agl, Tmbim4, Ints1, Pmepa1, Tpp1, Sulf1, Tfrc,
Slc35a2, Rnf187, Rrbp1, Ngly1, Nfkb2, Abca2, Pard6g, Amy1, Maip1, Ell2, Rtraf, Acsl3, Wdr43, Wbp1, Nsun4, Rims2, Adh1, Slc18b1, Tpd52l1, Nr2f1, Gtf2e2, Stt3b, Picalm, Mapkapk2, Mgst1,
Sdhd, Gmfb, Prmt8, Mup21, Aifm2, Poglut2, Inppl1, Il10rb, Spsb2, Gstp3, Fam110d, Rgs13, Fyco1, Naf1, Dgkd, Rnf123, Fam20a, Gria1, Mipol1, Septin2, Nupr2, Tpk1, Arvcf, Zfp426, Trdmt1,
Orai1, Polr2h, Castor1, Sco1, Rnf167, Faxc, Pdcd10, Slc6a16, Mcur1, Tmem68, Col12a1, Glrx3, Chmp2b, Pbx2, Tcf7l2, Pparg, 1810024B03Rik, Map7d2, Cmtm3, Pdzrn3, Mpdu1, Zfp2, St6galnac2, Akna, Adh7,
Hbegf, Smim35, Gap43, Eda2r, Tiam1, Esyt2, Saal1, Mrps16, Lhfpl7, Mcts2, Nisch, Fpgs, Cyp2j6, Gaa, Mb, Tomm22, Hint1, Il15ra, Ppp1r35, Ctif, Zkscan5, Cabin1, Gtf2h4, Ext2, Lims2,
Rasgrp3, Tubgcp5, Usb1, Zfp608, Eya3, Cwf19l2, Pabpn1, Pacrgl, Gxylt1, Ndufaf1, Eif4a2, Ncapd2, Or13c7d, Cd37, Frmd4b, Rnf122, Gpbp1, Trappc3l, Ocel1, Hells, Spats2, Dgat1, Zfp326, Uqcrc2, Asah1,
Slc30a7, Cbx2, Atp8a1, St6gal1, Polr2a, Ldb3, Shld2, Myo5a, Omd, Litaf, Asb4, Mx2, Pagr1b, Eny2, Acsl6, Erbb4, Slc66a3, Mtnd6, Enoph1, Slc35c1, Itga8, Urod, Nfkbil1, Maf, Adrm1,
Smarca5, Slc35e3, Sec62, Med18, Prune2, Ankle2, Mtrex, F2r, Eif2b5, Akap8, Slc16a3, Rrm1, Gstm5, Ube2q1, Tbc1d5, Dmxl2, Actr3, Golga7, Ddb1, Ugt1a6a, Ampd3, Hnrnpf, Tmem116, Josd2, Osbp,
Ndufa12, Hspd1, Prima1, 4930558K02Rik, Nsd3, Scin, Lama1, Hsf5, Mamdc4, Adsl, Opn3, Trip12, Taf13, Lsr, Ddx59, Ndrg2, Cops7a, Marchf6, Rmp64, Cul9, Cpt1a, Dsel, Rgl2, Fbp2, Kdsr,
Asrgl1, Gata3, Nphp3, Pygl, Naa80, Cdk8, Gapvd1, Ddhd1, Asphd2, Hdac5, Abcc1, Drg1, Dstyk, Zfp566, Emc7, Commd1b, Ajuba, Scp2, Nfil3, Kifc5b, Pdk2, Fmo1, Zfp91, N4bp2, Casp8,
Fbxo38, Stk39, 4930519G04Rik, Trmt2a, Gabpa, Garem1, Gm20449, Msto1, Rnf214, Cyp46a1, Mybpc2, Tapbpl, Cdc37l1, Klf15, Ric8a, Mettl4, Galntl5, Slc35f1, Filip1, Ddo, Zzef1, Prdx3, Capn2, Rnf121, Ak3,
Ankrd40cl, Ehd2, Tcea1, Zfp521, Col18a1, Satb1, Fbxo34, Gm20390, Bicdl1, Ndufa5, Zfp319, Cpt1b, Abcf1, Trib2, Ifnlr1, Zfp536, Fbxo44, Gm28778, Gm13889, Pbx4, Zfp809, Sptb, Gprin3, Osr2, Gys2,
Mast4, Chodl, Rrm2b, Osbpl6, Ankrd50, Zfp358, Insig2, Pisd, Otop2, Ca14, Thap11, Slc41a2, Atf6, Atad2b, Gpc5, Or13j1, Dmtn, Zcrb1, Samd15, Ugt3a2, Tmem14a, Ttll11, Tmc5, Herc2, Trappc6a,
Homer1, Osbpl3, Tmem79, Ndufb8, Necap2, Coa4, Unc50, Serpina3c, Angptl2, Sap30bp, Zfp606, Otop1, R3hcc1l, Map2, Scand1, Otud3, Atp1b2, Sumo2, Ten1, Gm10754, Plekhh2, Tex261, Bcas1, Slc39a14, Gm15557,
Ebf3, Atp9a, Tcf3, Ubfd1, Tspan9, Vps35l, Pgls, Tmem87b, Ephx2, Parva, Ell3, Zranb1, Fam98c, Siral2, Hs6st3, Tex29, U2af1l4, Gtf2a1, Itih2, Auts2, Polg, Akap6, Fbxo16, Dop1b, Lman1,
Ddx19b, Rnf169, Agpat1, Dpp8, Acss1, H3c2, Rnf11, Acaa1a, Svil, Foxo6, Anapc10, Abracl, Mrfap1, Pard3, Tgfbr3, Fscn1, Dab1, Gnptab, Ces1d, Trim16, Cbr4, Tbc1d1, Slx4, Suclg1, Lasp1,
Usp8, R3hdm2, Ncs1, Gm10720, Prrt2, Serpine1, Cidea, Fnip2, Fndc3b, Sft2d2, Gzmk, Washc4, Trappc10, Rnf185, Dnaaf5, Wdr5b, 2610318N02Rik, Cpt2, Tbc1d4, Ppp1r14a, Muc5b, Wdr4, Tgfbr3l, Otud4, Abcd4,
Cyria, Cers2, Inava, Cd36, Rsrp1, Bdkrb2, Cdk17, Fbh1, Mrps35, Il6, Pdik1l, Kif1a, Gata2, Thoc3, Rps6ka1, Man2a1, Gtf2h1, Mdga1, Egfr, Them4, Thap12, Tnfaip8, Efna1, Olfml3, Timp2,
Kif6, Hectd4, Aph1c, Adra1a, Eeig1, Tbcc, Nop53, Ca3, Bcl2l13, Anxa2, Dusp16, Pou4f1, Kansl2, Sh3bp4, Acy3, Yif1a, Svep1, Fam43a, Pusl1, Furin, Btf3l4, A930033H14Rik, Rbl1, Ube2e3, Selenoi,
Slc26a6, Serpini1, Aamdc, Slc30a9, Sirt2, Timeless, Rcor2, Scd1, Sinhcaf, Zfp106, Dtx2, Adamts5, Dtd1, Slc25a51, Cacng7, Cep164, Ttc17, Adh6b, Asap1, Zfp36l2, Uqcc1, Pank2, Pole, Oaf, Steap4,
Gbp6, Foxp1, Otud7b, Tceal8, Tshz1, Arpc1b, Pdgfra, Ubr4, Phf7, Lrrc42, Mfn2, Rnpc3, Lsamp, Atp6v1c2, Ss18l1, Gm28230, Ccdc102a, Npcd, Timp3, Pbld1, Nwd1, Nipsnap2, Pidd1, Gabarapl1, Tnfaip3,
Rrn3, Lyrm2, Abhd14b, Ythdf2, Ehbp1l1, Krtcap2, Mpp3, Mrpl48, Fra10ac1, Col1a2, Mief2, Exosc4, Uchl1, Dusp6, Sack1d, Bmi1, Gramd1b, Mrpl38, Matr3, Bloc1s4, Xpnpep3, Klhl25, Abi2, Lmcd1, Tmc3,
Gm527, Tor3a, Slc35a3, Slc45a4, D630039A03Rik, H60b, Pex3, Ikzf2, Slc6a19, Gsx1, Rtn4, Ptpru, Rere, Wdr62, Ptp4a1, Hycc1, Rnf10, Cnih1, Slc2a9, Atf5, Cldn15, Bola3, Sema6c, Zhx1, Eomes,
Washc2, Dhrs13, Lonrf3, Hadhb, Rps19, Idi1, Mrps21, Cd164, Hmox1, Cyp4v3, Vdac1, Ercc1, Dyrk1a, Larp1b, Ndufs4, Prkcsh, Cab39l, Ap4b1, Slc44a5, Col6a5, Zdhhc7, Cnbd2, H2ac22, Timm50, Cav2,
Nabp2, Inka1, Sdk2, Cttnbp2, Phyhipl, Mylip, Zfp157, Apoo, Ndfip2, Ablim3, Ubtd1, Sphk1, Fads2, Prkce, Glt8d2, Pax8, Lztfl1, Rap1gds1, Loxl1, Zmynd8, Fuom, Anp32a, Tcerg1l, Hdac9, Gcat,
Chsy3, Bcas2, Mcee, Irs1, H2ac8, Camk1, Lgalsl, Adam23, Adcy6, Ice1, Bnip3, Ift172, Lrrn3, Tas1r1, Aak1, Dctpp1, Neurod2, Sugp2, Fbxo46, Dipk2a, Olfml2b, Ppp2r1b, Capns1, Aldh4a1, Zfp64,
Tfdp1, Ikbkg, Alx3, Iqub, Slc27a6, Rasgrf2, Actl10, Scpep1, Kctd12, Utp25, Gngt2, Sec16b, Eef1a1, Crat, Taf15, Surf6, Miip, Epha3, Psma1, Mtmr4, Ap3s2, Or1o3, D3Ertd751e, Gmpr2, Zfp467,
Helt, Gabpb1, Dhcr7, Prnp, Ccar1, Mad2l1, Arhgap22, Zfp729b, Trim2, H2bc4, Pygb, Cenpv, Mark2, Atp5mc2, Nop14, Irs2, Hbq1a, Eif3g, Nampt, Hsd3b7, Vim
